Organism: Homo sapiens
Source: Probes & Drugs

Targets (5):
- ALDH1A1 (aldehyde dehydrogenase 1 family member A1): biochemical pActivity 5.45
- FFP: biochemical pActivity 4.3
- KDM4E (lysine demethylase 4E): biochemical pActivity 4.75
- LMNA (lamin A/C): biochemical pActivity 4.65
- MAPT (microtubule associated protein tau): biochemical pActivity 4.8

Compound: WAY-347392
